GO term: piRNA-mediated gene silencing by mRNA destabilization
Species: Canis lupus familiaris
Database: Gene Ontology annotations
Description: A cytoplasmic post-transcriptional gene silencing pathway in which piRNAs direct the cleavage of target mRNAs. The target mRNA, often transcribed from a transposable element, is destabilized by the activity of a PIWI class endonuclease within the piRNA-induced silencing complex. This may also be accompanied by mRNA deadenylation and decapping.
Identifier: GO:0140991
Parent terms: is a regulatory ncRNA-mediated post-transcriptional gene silencing; is a mRNA destabilization
Aspect: biological process
Evidence codes: IEA electronic annotation

Genes annotated directly (2):
- CNOT7 (CCR4-NOT transcription complex subunit 7): involved in, IEA
- PIWIL2 (piwi like RNA-mediated gene silencing 2): involved in, IEA
